Organism: Drosophila melanogaster
Source: Gene Ontology annotations
Aspect: biological process
Evidence codes: IBA biological aspect of ancestor; IMP mutant phenotype

Genes annotated directly (2):
- Abi (Abelson interacting protein): involved in, IMP PMID:19675132
- spas (spastin): involved in, IBA

Further genes annotated to more specific terms (5):
velo, Ulp1, CG14043, Sumo, pira

GO term: central nervous system neuron axonogenesis
Generation of a long process from a neuron whose cell body resides in the central nervous system. The process carries efferent (outgoing) action potentials from the cell body towards target cells.
Identifier: GO:0021955
Parent terms: is a axonogenesis; part of central nervous system neuron development
Child terms with annotated genes: central nervous system projection neuron axonogenesis (5)
